Parapsoriasis
Homo sapiens, Harmonizome dataset DisGeNET Gene-Disease Associations

Link: https://www.disgenet.org/browser/0/1/0/C0030491
Set type: disease
Association: gene-disease associations curated from genetic association studies
Measurement: genetic association by data aggregation from genome-wide association and other genetic association studies

Genes (15):
TRG, TP53, CTDSP1, SCPEP1, TARP, ITGB2, SYCP1, GNAS, IL4, FAS, ANPEP, HLA-A, HLA-E, TSPYL2, IL15
